Organism: Homo sapiens
Source: Harmonizome dataset TargetScan Predicted Conserved microRNA Targets
Set type: microRNA
Association: target gene-microRNA associations predicted using conserved miRNA seed sequences
Measurement: association by computational motif search

Genes (441):
HNRNPA1, ERC2, GPD1L, MCU, VAPB, GPR22, SON, HSP90B1, RAB6B, HEXIM1, CEP97, C1orf21, C10orf55, C9orf72, GRIA2, EIF2AK4, KHDRBS1, ALMS1, LMBRD2, ATAD2, HDLBP, SLC5A1, SNX13, CCNL1, BBX,
RBFOX2, COG5, MCM6, PTCH1, CSRNP3, MGAT4A, HMX2, YWHAQ, BRWD1, BMX, SOCS6, PHC3, DYNLL2, U2SURP, JAKMIP1, RPRD1B, LCOR, BAG4, RBM5, RBM46, NCKIPSD, RALGAPA1, SORL1, CAPN3, B4GALT5,
CEP85L, SAP30L, KDM7A, SEPTIN8, SASS6, CDH2, ROR2, STAG2, CPNE4, BCL11B, TEAD1, UBE2D3, LRP4, ICOS, SERP1, RAP1B, SKP1, REST, PLOD2, GABRA1, BLCAP, CDK17, DENND5B, NAP1L5, KHDRBS2,
PKD2, TBC1D13, CEP128, SH3PXD2B, PDE10A, RORB, GTF3C2, MPDZ, SLC38A4, GFI1, CBX1, MATR3, WDR48, TMEM39A, ZNRF3, IMPACT, DEK, MTDH, HMG20A, ARMC8, HEPHL1, KDM1B, RAD21, GPR173, SESTD1,
PJA2, HDGFL3, ZNF521, ANKRD40, WAC, PRUNE1, PHKA1, GABRB3, BHLHE22, TFDP2, PIM2, SRSF1, NTNG1, PCSK2, SEL1L, SPTSSA, ZMAT2, ADAM17, DDX5, MARCHF6, MAPK6, ANK3, ITGB8, DLL4, HIPK3,
UBR1, BAZ1A, ILRUN, TAF2, CASC3, EFNA1, FUBP1, KRT75, PEX5, SUMF1, AMOT, AGPS, NGFR, TMCO2, CPEB2, FAXC, PCDH18, ATP5MG, SMARCAD1, DYNLT5, COL4A1, IKZF2, GSG1L, KIF3B, ERP44,
PAIP1, HELZ, RNF44, ANKRD11, RIMS1, MEIS1, COLGALT1, RANBP3, ARHGAP20, MSL1, IGF2BP2, CHAMP1, BMPER, YEATS2, KIAA0408, PHF13, GRIA3, RNF138, SLC7A14, PRSS45P, COL1A1, PSMF1, KCNQ3, TTBK2, GOPC,
AFF4, NET1, HABP4, KIT, PIK3C2B, REV3L, PTPN9, ST6GAL2, INO80D, ZFP91, CASZ1, RPS6KA3, DCUN1D4, ARHGAP21, SAT1, ARHGAP23, KITLG, WBP1L, TRPC5, C6orf89, HIPK2, SEMA6D, ACTN1, KLHDC1, SBK1,
PNRC1, NLN, SLC23A2, IRF1, BTBD3, FUT9, KCNK10, ZSWIM6, PWWP2A, ARID1B, ARNT2, DCX, PSIP1, ARID1A, KLHL3, KLHL14, FZR1, ERLEC1, PGAP1, ASCL1, SBNO1, NOVA1, NFIX, GPR107, PUM1,
GORAB, SMAD7, SYT1, PPP1R8, DOCK10, CCDC88A, LMO4, FOXJ3, ESRRG, PRKCE, TFAP2B, CNOT2, RBFOX1, TCF4, BTRC, SIX1, NSD1, TBC1D12, ZMAT4, PKP1, ZEB2, CGGBP1, TNRC6B, CADPS2, ARHGAP24,
FOXA2, BAZ2B, KIF26A, IL11RA, MAGT1, UBTF, IRF2BP2, ATP6V1C1, CNR1, RANBP9, TFAP2A, CDKL2, DNM3, NRF1, ABCA1, TNRC6C, CADM1, BAHCC1, ARHGEF7, VAV3, MPZL1, GANAB, YWHAE, AEBP2, TRAK1,
ISL1, SIX3, HUWE1, SERTAD3, TCOF1, USP9X, LSAMP, TET3, RETREG2, SRGAP2, TBL1XR1, UBE2Q1, UNKL, FBXO11, TRAPPC2, CREBBP, NEDD4L, STK35, PALM2AKAP2, SMARCA1, MYRIP, LDLRAD3, EFR3B, CLSTN1, ACVR2A,
DPP6, KLHL24, COPS2, MYO10, COL4A5, GABPA, SMAD2, MID2, UTY, SPIN1, TMCC1, ZNF652, H3-3B, ZZZ3, CACNB4, SHC3, SV2A, ZCCHC24, GRM4, PURA, OTULINL, NDST1, USP8, AGO1, SPMIP4,
GOLGA7B, MLLT3, CPSF6, STAT5B, EGR1, CYB561, SF3B3, FIGNL2, TBC1D15, NUDT11, MEF2C, MAPK10, NUCKS1, GAREM1, TGFB2, FOXP1, LYPD6, SOX21, ANTXR1, AFF3, LOXL2, ZIC1, ZMIZ1, CDC14B, TBC1D22B,
ARL4C, TBC1D20, SAMD4A, MECOM, ARF3, SERBP1, LHFPL2, AGFG1, GRHL1, GABRB2, TIMP3, FMNL2, SF1, NR2C2, SPARC, RDH10, SPOCK2, PSME3, UBE2R2, CCDC32, ZNF436, HCFC1, PAG1, NUS1, SPRED1,
PTP4A1, PPM1A, RAB3B, EVI5, LPP, STXBP5L, TRIM33, EIF4E, SPTY2D1, SIRPA, ANKRD52, SET, DNAJC5, FAR1, BNC2, UBL3, SETD7, MEGF11, BCLAF3, ZMYM2, DLGAP4, KIAA0319L, RMND5A, PUM2, AMER1,
ERMN, XPO4, IGF1R, PHIP, RNF169, TNPO1, ATP2B2, LUZP1, USP13, WSCD1, AGO4, QKI, ZNF322, MLLT6, CTTNBP2NL, CLSPN, UBALD1, UNC80, LIN54, MTCL3, PRP4K, WWC2, COL19A1, FOXN3, ANTXR2,
TRAF3, ZBTB8A, SCAI, BIN1, ZFAND5, MIB1, PLEKHM3, IGSF9B, KANK2, UBFD1, TENT4B, KMO, MAF, CUX1, MTF1, GRIK3

Set: hsa-miR-4643
Link: http://www.targetscan.org/cgi-bin/targetscan/vert_70/targetscan.cgi?mirg=hsa-miR-4643
